TG(24:1(15Z)/18:3(6Z,9Z,12Z)/18:2(9Z,12Z))
Homo sapiens, Harmonizome dataset HMDB Metabolites of Enzymes

Link: http://www.hmdb.ca/metabolites/HMDB52174
Set type: metabolite
Association: protein-metabolite associations by manual literature curation
Measurement: association by literature curation

Genes (34):
- APOA1 (apolipoprotein A1)
- APOA4 (apolipoprotein A4)
- APOA5 (apolipoprotein A5)
- APOB (apolipoprotein B)
- APOC3 (apolipoprotein C3)
- APOE (apolipoprotein E)
- CD36 (CD36 molecule (CD36 blood group))
- CEL (carboxyl ester lipase)
- CES1 (carboxylesterase 1)
- CETP (cholesteryl ester transfer protein)
- CPT1A (carnitine palmitoyltransferase 1A)
- CPT1B (carnitine palmitoyltransferase 1B)
- CPT2 (carnitine palmitoyltransferase 2)
- DGAT1 (diacylglycerol O-acyltransferase 1)
- DGAT2 (diacylglycerol O-acyltransferase 2)
- LIPA (lipase A, lysosomal acid type)
- LIPC (lipase C, hepatic type)
- LIPE (lipase E, hormone sensitive type)
- LIPF (lipase F, gastric type)
- LIPG (lipase G, endothelial type)
- LPL (lipoprotein lipase)
- MGLL (monoglyceride lipase)
- MOGAT1 (monoacylglycerol O-acyltransferase 1)
- MOGAT2 (monoacylglycerol O-acyltransferase 2)
- MOGAT3 (monoacylglycerol O-acyltransferase 3)
- MTTP (microsomal triglyceride transfer protein)
- P4HB (prolyl 4-hydroxylase subunit beta)
- PLB1 (phospholipase B1)
- PNLIP (pancreatic lipase)
- PNLIPRP1 (pancreatic lipase related protein 1)
- PNLIPRP2 (pancreatic lipase related protein 2 (gene/pseudogene))
- PNPLA3 (patatin like domain 3, 1-acylglycerol-3-phosphate O-acyltransferase)
- PNPLA4 (patatin like domain 4, phospholipase and triacylglycerol lipase)
- SLC27A1 (solute carrier family 27 member 1)
